Organism: Mus musculus
Source: Enrichr library MGI Mammalian Phenotype 2017
Set type: genes associated with a phenotype

Genes (48):
- Basp1 (brain abundant, membrane attached signal protein 1)
- Bax (BCL2-associated X protein)
- Cdk5r1 (cyclin dependent kinase 5, regulatory subunit 1)
- Chn1 (chimerin 1)
- Chst14 (carbohydrate sulfotransferase 14)
- Cntf (ciliary neurotrophic factor)
- Cpeb4 (cytoplasmic polyadenylation element binding protein 4)
- Dpysl3 (dihydropyrimidinase-like 3)
- Enpp2 (ectonucleotide pyrophosphatase/phosphodiesterase 2)
- Fezf1 (Fez family zinc finger 1)
- Gap43 (growth associated protein 43)
- Gdap1 (ganglioside-induced differentiation-associated-protein 1)
- Gphn (gephyrin)
- Gpm6a (glycoprotein m6a)
- Hspa5 (heat shock protein family A (Hsp70) member 5)
- Kif26a (kinesin family member 26A)
- Kif2a (kinesin family member 2A)
- Klf7 (Kruppel-like transcription factor 7 (ubiquitous))
- L1cam (L1 cell adhesion molecule)
- Lepr (leptin receptor)
- Lrrk2 (leucine-rich repeat kinase 2)
- Map1b (microtubule-associated protein 1B)
- Mapt (microtubule-associated protein tau)
- Mesp2 (mesoderm posterior 2)
- Met (met proto-oncogene, receptor tyrosine kinase)
- Mmp24 (matrix metallopeptidase 24)
- Musk (muscle, skeletal, receptor tyrosine kinase)
- Nefh (neurofilament, heavy polypeptide)
- Nfia (nuclear factor I/A)
- Ngef (neuronal guanine nucleotide exchange factor)
- Ngfr (nerve growth factor receptor (TNFR superfamily, member 16))
- Nmnat2 (nicotinamide nucleotide adenylyltransferase 2)
- Nr4a3 (nuclear receptor subfamily 4, group A, member 3)
- Ntrk2 (neurotrophic tyrosine kinase, receptor, type 2)
- P2ry2 (purinergic receptor P2Y, G-protein coupled 2)
- Pak4 (p21 (RAC1) activated kinase 4)
- Pax2 (paired box 2)
- Pex10 (peroxisomal biogenesis factor 10)
- Prokr2 (prokineticin receptor 2)
- Ptprs (protein tyrosine phosphatase receptor type S)
- Robo1 (roundabout guidance receptor 1)
- Rtn4 (reticulon 4)
- Rtn4r (reticulon 4 receptor)
- Sema7a (sema domain, immunoglobulin domain (Ig), and GPI membrane anchor, (semaphorin) 7A)
- Srrm4 (serine/arginine repetitive matrix 4)
- Unc5d (unc-5 netrin receptor D)
- Vamp7 (vesicle-associated membrane protein 7)
- Zbtb18 (zinc finger and BTB domain containing 18)

Gene set: MP:0003651 abnormal axon extension
